Organism: Homo sapiens
Source: ChEA3 tissue library, heart
Content: genes co-expressed with the factor in samples of this tissue

Co-expressed genes (300):
CD226, ZNF69, AC005336.5, HNF1A, C1orf210, PTMAP5, KCNH1, FTH1P11, SLC22A2, UBE3D, PTMAP2, CENPO, MTCO1P53, ZNF764, SLC25A45, MTRNR2L5, FAM110A, KIAA0513, TAL1, VPS37C, PCYT1B, ST6GAL2, WDR55, FLAD1, METTL13,
ATF7IP2, RPF2, ANKRD40, GGA3, NUAK2, IRF2, ANKRD13C, ATF1, SP3, ZFPM2, RAB35, SAMHD1, SFSWAP, ADAMTSL2, RAB3A, SRD5A3, CDT1, RUFY1, ZNF814, HEXIM1, SAP30BP, UBE2V2, BAIAP2L1, RNF123, CGRRF1,
SPTLC1, POLD1, TXLNA, PPA2, USP49, DRG1, FXYD5, CD68, XPO5, PMM2, PTGS1, GTF2IRD2, XRN1, DNTTIP2, ARFGAP2, AC113404.1, ANKHD1, DGCR2, ZMIZ1, ARHGAP26, SRSF1, MCM5, SRSF4, ANKRD28, MAP3K5,
KDM3A, GLB1, B4GALT5, ISOC1, RIOK3, CFAP68, SPPL2A, NUMB, U2AF2, LCOR, LARP4B, MTURN, ELOVL7, MXD4, NDUFS6, SLIT2, PPP4R2, CAMK2D, FTH1P10, PKHD1L1, SMARCE1, GSE1, DDX21, MED13, ADIPOR1,
PDS5A, TYRO3, OGFRL1, SLC44A2, CREBBP, WDR26, CAVIN2, ARPP19, KDM5C, MYLK, GLUL, ARL6IP4, BTBD1, HSPA4, TGFB1, NFIX, DKC1, ARID1A, EIF3M, MTCO2P12, PLEKHJ1, OAZ1, SDHC, AC240274.1, ILF3,
TRAM1, H2AC12, MANF, MLYCD, COPB2, SERINC3, RBM8A, ZMYM2, ARL6IP5, PARP1, RNF217, USP15, DCTN1, PCM1, ARHGDIB, CNOT1, GLS, RBM39, WARS1, GARS1, ERICH3, FUS, NASP, MTCO3P12, CALM3,
ADCY9, TACC2, NBR1, TPM4, KLF13, UBAP2L, MAP7D1, ZNF75A, MTRNR2L6, SIAE, ATP5MC3, CIRBP, SERBP1, HINT3, SCAND3, TAGLN2, CCNL1, NPM1P14, ACSL1, PPBP, RPL39P29, RP11-639F1.3, RP11-640N20.5, AC005730.2, MTCO1P29,
RP11-756D7.1, RP4-669B10.6, VWA8P1, RP1-20N2.7, RP11-380I10.3, HSPE1P14, RP11-288C17.3, RP1-107N3.2, RP11-1394O16.1, MRPL57P7, KRTAP10-8, CDY5P, CDY9P, MTCO3P28, KRTAP10-9, MTCYBP17, KRTAP10-7, RP11-893G17.4, CTD-2542C24.9, RP11-611O2.6, RP11-3J11.1, RP11-335L23.2, MTND1P24, RP11-172C16.5, WBP1LP3,
RP11-102D18.1, NME1P1, OR2AP1, TRAJ34, RBMY2UP, AC006539.6, AKIRIN2P1, OR56B3P, FAM197Y6, CYP4A43P, RP11-548K12.9, RP11-104D21.1, CTC-788C1.2, AC084290.2, TRAJ24, RP11-740N7.3, OR5K3, RP11-44N21.2, OR1L1, KRTAP10-4, CTD-2314B22.2, AC010904.1, RP11-111A24.1, RP11-122C5.2, ZNF877P,
RP3-461F17.2, IGHVII-74-1, POLR2KP2, TUBB8P3, KRTAP10-12, RP11-54P19.1, MTND5P20, CTD-3187F8.7, RP11-377H23.1, RP11-14J16.1, RP4-717I23.2, NDFIP1P1, RP11-250H24.7, BP-2168N6.1, AC093166.4, RP4-657M3.2, AC011998.2, KRT18P6, RP11-26F2.2, AC117490.2, SAR1AP3, RP5-1173P7.1, RP1-273P12.1, IGHVIII-44, HIRAP1,
PRPS1P1, OR1S1, AC006130.4, RP1-66C13.1, ACTR3BP2, DASS-397D15.5, RP11-393K12.4, TRAJ4, ELOCP17, RP11-11N6.1, CTBP2P1, MTND5P34, SEMG2, RP11-362A1.2, NR1H5P, ELOCP23, TRBV24OR9-2, COX6CP18, RP11-232A1.2, GTF3AP5, CH17-212P11.6, GS1-388B5.6, ELOCP32, UBA52P9, RP11-166J5.1,
RP11-79C23.1, SCP2D1, MED14P1, AGGF1P6, RP1-69B13.2, IGHV3-75, OR1A1, RP11-147B8.2, RPL30P9, ALDH7A1P4, CTD-2522B17.8, RP11-738O11.12, OR4S1, RP11-1113L8.2, KRTAP12-3, AC005741.2, RPS29P12, RP11-308N19.5, OR3A4P, AC103563.3, OR7E130P, MTND3P6, GS1-309P15.3, RP3-508D13.1, UBE2Q2P8

Transcription factor: ZNF169 (zinc finger protein 169)
